Organism: Homo sapiens
Source: Enrichr library Azimuth Cell Types 2021
Set type: marker genes of a cell type
Resource: https://azimuth.hubmapconsortium.org/

Genes (10):
SYNPR, NDNF, GNG12, TAFA1, NR2F2, ARPP21, RXRG, THSD7A, SNCG, ADAM33

Set: Sncg+ GABAergic Neuron 4 CL0000617
